Organism: Homo sapiens
Source: Enrichr library Rummagene kinases
Set type: gene sets mined from supplementary tables of open-access papers
Resource: https://rummagene.com/

Genes (714):
AAAS AARS1 AASDHPPT ABCE1 ACACA ACAT2 ACBD3 ACLY ACP1 ACSL3 ACTB ACTG1 ACTN4 ADAR ADRM1 AIMP1 AIP AKAP13 AKAP8 AKR1A1 AKR1C1 AKR1C2 AKR1C3 AKR1C4 AKR7A2
AKR7A3 AKR7L ALB ALDOA ALPL ANP32E ANXA1 ANXA11 ANXA2 ANXA2P2 ANXA3 ANXA4 ANXA5 AP1B1 AP1G1 AP2A1 AP2B1 APEH ARAF ARCN1 ARF4 ARFGAP2 ARHGEF2 ASNS ATAD3A
ATAD3B ATAD3C ATP2C1 ATP5F1A ATP5MG ATP5MGL ATP6V0D1 ATP6V1A BCL9L BLVRA BUB3 BUD31 C4A C4B C4B_2 CACYBP CAD CAND1 CAPZA1 CAPZA2 CAPZB CBFA2T2 CBR1 CBS CC2D1A
CCAR2 CCDC43 CCDC6 CCT3 CCT4 CCT5 CCT6A CCT7 CCT8 CDC16 CDC45 CDC5L CDC73 CDK1 CDK9 CHAF1B CHCHD3 CHD4 CHERP CHMP4B CHMP4BP1 CHORDC1 CIAPIN1 CLIC1 CLNS1A
CLTC CMBL COASY COG1 COL12A1 COLGALT1 COPA COPB2 COPG1 COPS3 COPS5 CPNE1 CPSF1 CPSF3 CPSF6 CPSF7 CREBBP CRMP1 CSDE1 CSE1L CSNK1A1 CSNK2A2 CSRP1 CSTF2 CSTF3
CTNNBL1 CTNND1 CTPS1 CTTN CUL4A CWC15 DAD1 DCP1B DCTN1 DDB1 DDX1 DDX17 DDX18 DDX3X DDX42 DDX46 DDX5 DHX15 DHX9 DIS3 DKC1 DMAP1 DNAJA2 DNAJB4 DNAJC7
DNAJC8 DNMT1 DPYSL2 DPYSL3 DYNC1H1 EDC3 EDC4 EEF1A1 EEF1A1P5 EEF1D EEF1G EEF2 EFHD2 EFTUD2 EHD4 EIF2A EIF2S1 EIF3A EIF3D EIF3I EIF3L EIF3M EIF4A1 EIF4A3 EIF4B
EIF4G1 EIF4G2 EIF4H EIF6 ELAC2 ELAVL1 EMC2 EMG1 ENO1 EP300 EP400 EPPK1 EPRS1 ERC1 ERH ESD ETFB EXOC4 EXOSC4 EXOSC6 EXOSC9 EZR FAM120A FARSA FARSB
FASN FBL FDPS FHL1 FHL2 FKBP1A FKBP1C FLII FLNA FLNB FSCN1 FUBP1 FUBP3 FXR2 G3BP2 G6PD GAPDH GATAD2A GATAD2B GCN1 GFPT1 GLYR1 GMPS GNB1 GNB2
GNG12 GOLGA2 GOLGA3 GOLGA5 GOLGB1 GPHN GSPT1 GSTM3 GTF2A2 GTF2B GTF2E2 GTF2I GTF3C4 GTF3C5 GTPBP4 H2AZ2 HCFC1 HDAC2 HDGF HDLBP HEXIM1 HIBCH HLTF HMCES HNRNPA0
HNRNPA1 HNRNPA1L2 HNRNPA1L3 HNRNPA2B1 HNRNPA3 HNRNPAB HNRNPC HNRNPCL1 HNRNPCL2 HNRNPCL4 HNRNPD HNRNPDL HNRNPF HNRNPH1 HNRNPH3 HNRNPK HNRNPL HNRNPM HNRNPR HNRNPU HNRNPUL1 HNRNPUL2 HRNR HSD17B4 HSF1
HSF2 HSP90AA1 HSP90AA4P HSP90B1 HSP90B2P HSPA2 HSPA4 HSPA4L HSPA5 HSPA9 IARS1 IGF2BP3 ILF3 IMMT INF2 IPO5 IPO7 IPO8 IQGAP1 IRF2BP1 ITIH4 IVNS1ABP JUP KARS1 KDM1A
KDM2B KHDRBS1 KHSRP KIF2C KIF4A KIF4B KLHL21 KPNA1 KPNA2 KPNB1 KRT19 LANCL1 LASP1 LDHA LDHB LENG1 LIG3 LIMA1 LIMCH1 LIMS1 LRPPRC LRRC47 LRRC59 LSM6 MATR3
MBNL2 MCM2 MCM3 MCM4 MCM5 MCM6 MCM7 MCMBP MDH1 MDH2 MED14 MED17 MED20 MED23 MED24 MED27 MEN1 MGA MIF MISP MKI67 MLEC MORC2 MOV10 MPO
MSH2 MSN MTA2 MTHFD1 MYO1C MYO1E MYOF NACC1 NARS1 NAT10 NBN NCAPH NCBP1 NDC1 NEK7 NELFA NELFB NMT1 NOL11 NOL6 NOL9 NONO NOP56 NOSIP NPLOC4
NQO1 NR2C2AP NSF NSUN2 NTMT1 NUCLEOLIN NUDC NUFIP2 NUMA1 NUP107 NUP153 NUP205 NUP210 NUP35 NUP37 NUP85 NUP88 NUP93 NUTF2 OGT ORC6 OSBPL10 OSTF1 PA2G4 PABPC1
PABPC3 PABPC4 PAICS PALLD PARP1 PBK PCBP1 PCBP2 PCID2 PCNA PDAP1 PDCD11 PDCD6IP PDE4B PDHB PDLIM1 PDS5A PDXDC1 PDXDC2P PFAS PFKL PFKM PFKP PFN1 PGD
PGK1 PGP PHB2 PHF5A PHGDH PIK3C2A PKM PKP3 PLAA PLEC PLK1 PLOD3 PLS3 POLD1 POLR2A POLR2B PPFIA1 PPIA PPM1G PPP1CA PPP1CB PPP1CC PPP4R3A PQBP1 PRC1
PRDM6 PRDX1 PRDX6 PRKDC PRMT3 PRMT5 PRPF19 PRPF3 PRPF6 PRPF8 PSMA1 PSMA4 PSMA7 PSMB5 PSMC1 PSMC2 PSMC3 PSMD12 PSMD2 PSMD3 PSMD7 PSME3 PSME3IP1 PSPC1 PTBP1
PTGR1 PTPN23 PTPRF PUF60 PUM1 PUS7 RAB21 RAB3GAP2 RAB5C RAB6A RAB6C RAB6D RAD50 RALY RAN RANGAP1 RARS1 RBBP7 RBM10 RBM12 RBM14 RBM14-RBM4 RBM7 RBMX RC3H2
RECQL RFC2 RFC3 RFC4 RFC5 RNF20 RNF40 RNH1 RPA1 RPL11 RPL12 RPL13 RPL23 RPL27 RPL27A RPL30 RPL31 RPL34 RPL35A RPL36A RPL37A RPL37AP8 RPL5 RPL8 RPL9
RPLP0 RPLP0P6 RPN1 RPRD1A RPRD1B RPS13 RPS14 RPS15A RPS16 RPS20 RPS21 RPS24 RPS27A RPS3 RPS3A RPS8 RPSA RPSA2 RRM1 RTCB RTF2 RTRAF RUVBL1 RUVBL2 S100A8
SAFB SAFB2 SAMHD1 SAP18 SBDS SBNO1 SCYL1 SDHA SEC13 SEC16A SEC22A SEC22B SEC23A SEC23B SEC24B SEC24C SEC24D SEC31A SEC61A1 SEH1L SF1 SF3A3 SF3B1 SF3B2 SF3B3
SFPQ SKIC3 SLC25A13 SLC2A1 SLC35E1 SMARCA5 SMC1A SMC2 SMC3 SMC4 SMC6 SMCHD1 SND1 SNRNP200 SNRNP40 SNRPA1 SNRPD3 SNTB2 SNU13 SNW1 SNX1 SNX2 SORBS2 SPIN1 SPR
SRP68 SRRM2 SRSF1 SRSF6 SRSF7 SRSF9 SSBP1 SSRP1 SSU72 STARD7 STIP1 STRAP STX5 STXBP1 SUB1 SUGT1 SUMO2 SUPT16H SUPT6H SYNCRIP SYNE2 TAF15 TAF6 TAGLN2 TALDO1
TARDBP TARS1 TBC1D15 TCEA1 TCF12 TCP1 TFRC THBS1 THBS4 THOC6 TKT TLE3 TNPO1 TOMM34 TOP2A TPM3 TPX2 TRAFD1 TRAP1 TRIM16 TRIM16L TRIM24 TRIM25 TRIM28 TRIM29
TRIM33 TRIP11 TRIP6 TRRAP TTC9 TTLL12 TUBA1A TUBA1B TUBB TUBB4B TWF1 TXLNG TXN TXNL1 TXNRD1 TYMS U2AF2 UBA2 UBE2M UBE2V2 UCHL5 UFD1 UGDH UHRF1 UNC45A
UPF1 USP39 USP5 USP7 UTP4 VAPA VARS1 VARS2 VBP1 VCL VCP VDAC2 VPS26A VPS35 WAPL WDHD1 WDR1 WDR36 WDR43 WDR5 WDR70 WDR77 WIZ WRNIP1 XPO1
XRCC5 XRCC6 XRN2 YARS1 ZBTB45 ZC3H11A ZC3H11B ZC3H14 ZC3HAV1 ZFPL1 ZFR ZNF207 ZNF326 ZNF687

Gene set: PMC9338313-41467 2022 32034 MOESM4 ESM.xlsx-Heat Shock HS 60-Table S1 HSF1-interacting Proteins Enriched Upon Heat Shock MAP3K14
Study: PMC9338313
